pyruvate biosynthetic process
Canis lupus familiaris, Gene Ontology annotations

The chemical reactions and pathways resulting in the formation of pyruvate, 2-oxopropanoate.

Identifier: GO:0042866
Synonyms: pyruvate anabolism; pyruvate biosynthesis; pyruvate formation; pyruvate synthesis
Parent terms: is a pyruvate metabolic process; is a monocarboxylic acid biosynthetic process
Aspect: biological process
Evidence codes: IEA electronic annotation

Genes annotated directly (3):
- HOGA1 (4-hydroxy-2-oxoglutarate aldolase 1): involved in, IEA
- ME3 (malic enzyme 3): involved in, IEA
- SDS (serine dehydratase): involved in, IEA
